branchiomotor neuron axon guidance
Drosophila melanogaster, Gene Ontology annotations

The process in which a branchiomotor neuron growth cone is directed to a specific target site. Branchiomotor neurons are located in the hindbrain and innervate branchial arch-derived muscles that control jaw movements, facial expression, the larynx, and the pharynx.

Identifier: GO:0021785
Synonyms: BMN axon guidance; branchial motor axon guidance; special visceral motor neuron axon guidance
Parent terms: is a motor neuron axon guidance
Aspect: biological process
Evidence codes: IMP mutant phenotype

Genes annotated directly (1):
- Abl (Abl tyrosine kinase): involved in, IMP PMID:10069335
